Organism: Caenorhabditis elegans
Source: WormEnrichr library GO Biological Process AutoRIF Predicted zscore
Set type: genes predicted for the term from their co-expression with genes already linked to it

Genes (200):
ebax-1, W06H8.6, shn-1, plx-2, F54E4.3, miz-1, zfp-1, zag-1, lgl-1, toe-4, Y43F8C.3, Y39G10AR.11, gogo-1, exc-7, ptrg-1, zoo-1, gei-4, syd-2, arrd-4, nrx-1, egl-46, egl-30, spc-1, C06B8.7, mig-10,
Y67D8C.9, inx-1, mig-38, daf-19, chd-3, sup-26, ttx-1, F53B3.5, osg-1, F25F8.1, jmjd-3.1, unc-44, lad-2, unc-33, jph-1, fln-2, unc-83, mab-20, agr-1, ncam-1, cam-1, cbp-1, dpy-21, syd-9, F11D5.1,
unc-6, ddr-2, C11E4.6, ptp-1, syg-1, K09F5.6, unc-73, che-3, dys-1, rrc-1, set-19, ttyh-1, daf-3, efn-2, F47G4.4, cfi-1, kal-1, cwn-1, unc-79, igcm-1, F52G3.1, hbl-1, lrch-1, ptp-3, wdfy-3,
lrk-1, din-1, rga-9, pha-4, F57A8.1, bug-1, Y73F8A.5, zfh-2, egl-19, F38B6.6, klc-2, sad-1, ced-11, B0198.3, F28E10.1, tln-1, fmil-1, H11E01.3, F07A5.4, syg-2, unc-5, attf-4, apl-1, Y64G10A.7, frm-3,
ceh-6, aex-3, ctbp-1, ephx-1, vab-3, tol-1, toca-1, cdh-3, T28D6.4, jnk-1, alg-1, ftt-2, F33G12.6, sma-9, sup-12, cdh-1, mec-8, unc-41, elks-1, unc-2, sup-37, rpm-1, F46H5.4, cnt-2, slo-1,
dep-1, bam-2, C02B10.3, afd-1, apa-2, gpb-1, W03G11.4, ajm-1, cdh-9, acy-1, grdn-1, let-526, nlr-1, ZK287.1, frm-5.1, igcm-2, ptrn-1, myrf-2, magi-1, rig-3, F26F12.3, aat-3, scd-1, fmi-1, tag-278,
dex-1, chd-7, unc-115, C16H3.3, coh-1, set-16, eri-12, F10G8.8, jac-1, cpna-5, ceh-20, che-2, atgp-1, C29H12.6, ldb-1, nsy-1, gap-2, dlg-1, igcm-3, hlb-1, crb-1, C35E7.4, rig-1, ddr-1, lin-59,
nab-1, dgn-1, sdn-1, max-1, rsf-1, dsh-1, sax-3, lin-17, chts-1, ten-1, hst-3.2, cls-3, unc-70, dpy-27, syd-1, R03H10.2, unc-53, F14B4.1, mig-15, madd-2, dip-2, mapk-15, rhgf-1, ncx-3, lron-11

Set: motor neuron migration (GO:0097475)
